Organism: Mus musculus
Source: miEAA, miRWalk GO mature

microRNAs (8):
mmu-let-7b-5p mmu-miR-149-5p mmu-miR-324-3p mmu-miR-340-5p mmu-miR-34b-5p mmu-miR-425-5p mmu-miR-9-5p mmu-miR-96-5p

microRNA set: GO0022038 corpus callosum development
